Organism: Candidozyma auris
Source: Gene Ontology annotations
Aspect: biological process
Evidence codes: IEA electronic annotation

Genes annotated directly (2):
- B9J08_002399: acts upstream of or within, IEA
- B9J08_002484: acts upstream of or within, IEA

GO term: cytoplasmic translational termination
The process resulting in the release of a polypeptide chain from the ribosome in the cytoplasm, usually in response to a termination codon.
Identifier: GO:0002184
Parent terms: is a translational termination; part of cytoplasmic translation
